Guanidinoacetate Methyltransferase Deficiency (GAMT Deficiency)
Mus musculus, SMPDB, Enrichment Map gene sets

Identifier: SMP0000188
Note: members projected from human orthologs

Genes (20):
Aldh4a1 Arg1 Asl Ass1 Ckb Cps1 Dao Eprs1 Gamt Gatm Glud1 Got1 Nos1 Oat Otc P4ha3 Prodh Pycr2 Rars2 Slc25a15
